Compounds and their targets, Probes & Drugs
Organism: Homo sapiens
Each line gives the genes, then the name.

ALOX15 (biochemical pActivity 4.82) -> PD181120
ALOX15 (biochemical pActivity 4.84) -> SUBERSIC ACID
ALOX15 (biochemical pActivity 4.9) -> PD227114
ALOX15 (biochemical pActivity 4.9); POLB (biochemical pActivity 4.05); IMPA1 (biochemical pActivity 7.35) -> PD231002
ALOX15 (biochemical pActivity 4.96); ALOX12 (biochemical pActivity 4.33) -> PD181098
ALOX15 (biochemical pActivity 5.0) -> CGP52432
ALOX15 (biochemical pActivity 5.0); TRPA1 (cellular pActivity 4.91) -> CITRONELLYL ACETATE
ALOX15 (biochemical pActivity 5.01); ALOX12 (inhibitor; biochemical pActivity 6.47; cellular pActivity 6.0); ALOX12B (inhibitor) -> VLX-1005
ALOX15 (biochemical pActivity 5.04); ALOX12 (biochemical pActivity 5.01); ALOX5 (biochemical pActivity 4.75) -> ISOJASPIC ACID
ALOX15 (biochemical pActivity 5.1) -> ACETYLCARNITINE
ALOX15 (biochemical pActivity 5.1) -> CITRONELLOL
ALOX15 (biochemical pActivity 5.13) -> PD180121
ALOX15 (biochemical pActivity 5.13) -> PD181084
ALOX15 (biochemical pActivity 5.14); ALOX12 (biochemical pActivity 6.55) -> (+)-(5S,8S,10S)-20-methoxypuupehenol
ALOX15 (biochemical pActivity 5.16); ALOX5 (biochemical pActivity 5.34); ALOX12 (biochemical pActivity 4.75) -> PUUPEHEDIONE
ALOX15 (biochemical pActivity 5.2) -> ThioLox
ALOX15 (biochemical pActivity 5.2); MAPT (biochemical pActivity 4.4) -> PD233794
ALOX15 (biochemical pActivity 5.23); ALOX12 (biochemical pActivity 5.23) -> PD213503
ALOX15 (biochemical pActivity 5.4); HSD17B10 (biochemical pActivity 4.5) -> PD232792
ALOX15 (biochemical pActivity 5.4); TSHR (biochemical pActivity 6.7) -> PD229612
ALOX15 (biochemical pActivity 5.5) -> PD225960
ALOX15 (biochemical pActivity 5.5) -> PD231293
ALOX15 (biochemical pActivity 5.5); CYP2C9 (biochemical pActivity 5.1); HSD17B10 (biochemical pActivity 6.5) -> PD229976
ALOX15 (biochemical pActivity 5.59); ALOX12 (biochemical pActivity 5.11); ALOX5 (biochemical pActivity 4.85) -> JASPIC ACID
ALOX15 (biochemical pActivity 5.6) -> WAY-380085
ALOX15 (biochemical pActivity 5.68) -> ALOX15-IN-2
ALOX15 (biochemical pActivity 5.77); ALOX12 (biochemical pActivity 6.58) -> PD177763
ALOX15 (biochemical pActivity 5.96); ALOX12 (biochemical pActivity 5.96) -> PD180113
ALOX15 (biochemical pActivity 6.0); PTPN1 (biochemical pActivity 5.22); ALOX5 (cellular pActivity 4.38) -> BOSWELLIC ACID
ALOX15 (biochemical pActivity 6.1); ALOX12 (biochemical pActivity 4.52) -> SPONGIADIOXIN C
ALOX15 (biochemical pActivity 6.23); NQO1 (modulator; drug target) -> VATIQUINONE
ALOX15 (biochemical pActivity 6.24); ALOX12 (biochemical pActivity 5.51) -> DIMETHYLNORDIHYDROGUARIERATE ACID
ALOX15 (biochemical pActivity 6.3); ICL1 (biochemical pActivity 4.82) -> HYDROHALISULFATE 1
ALOX15 (biochemical pActivity 6.6); ALOX12 (biochemical pActivity 4.85); LOX1.1 (biochemical pActivity 6.77) -> PD119451
ALOX15 (biochemical pActivity 6.72) -> PD070827
ALOX15 (biochemical pActivity 6.84) -> ALOX15-IN-1
ALOX15 (biochemical pActivity 6.96; cellular pActivity 7.33) -> PD128410
ALOX15 (biochemical pActivity 7.02) -> Ferrostatin 1
ALOX15 (biochemical pActivity 7.14); ALOX15B (inhibitor; biochemical pActivity 7.29; cellular pActivity 7.29) -> compound 21n [PMID: 17656086]
ALOX15 (biochemical pActivity 7.2); ALOX15B (cellular pActivity 5.48); ALOX5 (cellular pActivity 5.72) -> CDC
